Organism: Mus musculus
Source: MSigDB 2026.2.Mm, Mammalian Phenotype Ontology

Members (5):
Pah, Gpr88, Cdnf, Adcy2, Miat

Gene set: MP_INCREASED_NERVOUS_SYSTEM_DOPAMINE_LEVEL
elevated concentration of dopamine in the one or more tissues or fluids of the nervous system
Exact source: MP:0020876
